# tooth 4V

Organism: Danio rerio
Source: ZFIN single-gene phenotypes, by affected structure or process
Aspect: zebrafish anatomy

Ceratobranchial 5 tooth which is posterior to tooth 3V and anterior to tooth 5V in the ventral tooth row.

Genes whose perturbation gives this phenotype (5):
- atp2b1a (ATPase plasma membrane Ca2+ transporting 1a): (tooth mineralization absent) zf131Tg + MO2-atp2b1a ZDB-PUB-130207-7; (tooth mineralization disrupted) zf131Tg + MO2-atp2b1a ZDB-PUB-130207-7
- cdh2 (cadherin 2, type 1, N-cadherin (neuronal)): (odontogenesis delayed) cdh2<tm101/tm101> ZDB-PUB-130222-15
- dlx3b (distal-less homeobox 3b): (superficial region foveate) dlx3b<zf3269/zf3269> ZDB-PUB-200304-17
- fosab (Fos proto-oncogene, AP-1 transcription factor subunit b): (decreased size) WT + MO2-fosab ZDB-PUB-230904-62; (morphology) WT + MO2-fosab ZDB-PUB-230904-62; (morphology) WT + CRISPR1-fosab + CRISPR2-fosab ZDB-PUB-230904-62; 1 more
- pitx2 (paired-like homeodomain 2): (incomplete structure) pitx2<sny6/sny6> (AB/TU) ZDB-PUB-160615-2; (incomplete structure) pitx2<sny7/sny7> (AB/TU) ZDB-PUB-160615-2

Identifier: ZFA:0001143
Parent terms: is a ceratobranchial 5 primary tooth; part of ventral tooth row
